Organism: Rattus norvegicus
Source: MSigDB C2, Enrichment Map gene sets
Note: members projected from human orthologs

Genes (12):
Dnm1, Picalm, Ppp3ca, Ppp3cb, Nme1, Nme2, Synj2, Synj1, Eps15, Ap2m1, Ppp3cc, Epn1

Pathway: BIOCARTA_NDKDYNAMIN_PATHWAY
